type i diabetes mellitus
Homo sapiens, Harmonizome dataset GWASdb SNP-Phenotype Associations

A diabetes mellitus that results from the body's failure to produce insulin and has_material_basis_in autoimmune destruction of insulin-producing beta cells of the pancreas. (Human Disease Ontology, DOID_9744)

Link: http://jjwanglab.org/gwasdb/gwasdb2/gwasdb2/go_trait/HP:0100651
Set type: phenotype
Association: gene-phenotype associations by manual GWAS curation
Measurement: genetic association by data aggregation from genome-wide association and other genetic association studies

Genes (170):
HLA-DRA, HLA-DQB1, TSBP1, INS, C6orf47, HLA-DQA1, NOTCH4, PRRC2A, BAG6, PPT2, HSPA1L, HLA-DQB2, VWA7, TNXB, TAP2, RNF5, HLA-DOB, HSPA1B, MICB, WHR1, C2, CFB, MSH5, SLC44A4, APOM,
BTNL2, DDX39B, IL2RA, SH2B3, RPS26, ERBB3, LY6G6C, GPANK1, IGF2, CLEC16A, NAA25, CTLA4, TCF19, HLA-DQA2, BRD2, CUX2, SKIC2, EHMT2, HCP5, C6orf15, MICA, CTSH, PTPN2, HLA-C, HLA-B,
IFIH1, FLOT1, HCG18, ABHD16A, LOC100287329, BLTP1, AGPAT1, GSDMB, RNF39, MUCL3, GPSM3, ABCF1, BACH2, GLIS3, FCRL3, SIRPG, SGF29, CD69, TAP1, PRKD2, POLR1H, LY6G5B, PSORS1C1, LMO7, TRIM31,
PSMB8, TYK2, MEG3, TRIM40, LY6G6E, AGER, LOC100294145, HCG23, PPP1R18, MUC21, CD226, VARS2, UBASH3A, TH, EFR3B, HCG9, SKAP2, HLA-DPA1, GAB3, HCG26, AFF3, POU5F1, COL1A2, IL10, LY6G5C,
BNC2, LTA, LST1, CLEC2D, SNORD48, PSORS1C3, HLA-DPB1, C1QTNF6, PRKCQ, ERBB4, PGM1, IL2, JAZF1-AS1, DNAH2, ZFP36L1, HECTD4, HPSE2, AQP4-AS1, CENPW, RNF10, LPAR3, MAGI3, ADAD1, TENM2, RASGRP1,
FSTL4, NRIP1, CFDP1, DNAH8, IL7R, CAPSL, EFCAB8, MAPK14, TNFRSF1B, GRIK2, AMZ1, PDE4A, CTSB, ZNF451, CNTN6, AGBL1, STAT4, HORMAD2, ME3, APLF, AP4B1, OPCML, ACOXL, TENM4, SAA2,
ZNF536, FLI1, FUT2, PLOD2, ADAMTS9, TULP4, TMEM170A, UBE2G1, THADA, NCALD, CDKN2B-AS1, MAD1L1, KANSL1, DNAJC25, DUSP16, VGLL4, SLC36A4, NDUFS1, ZPBP2, SLC36A1
